Specific Granule Deficiency 1
Rattus norvegicus, Rat Genome Database disease ontology annotations

Identifier: DOID:9009082
Synonyms: SGD1
Parent terms: is a Specific Granule Deficiency
Evidence codes: ISO sequence orthology

Genes annotated directly (1):
- Cebpe (CCAAT/enhancer binding protein epsilon): ISO from OMIM; ISO from ClinVar PMID:11313242
